Organism: Rattus norvegicus
Source: Rat Genome Database disease ontology annotations
Evidence codes: ISO sequence orthology

Genes annotated directly (1):
- Adnp (activity-dependent neuroprotector homeobox): ISO from ClinVar

Further genes annotated to more specific terms (4):
Trpm4, Kdm5b, Snrnp200, Scn5a

Disease: Bundle-Branch Block
A form of heart block in which the electrical stimulation of HEART VENTRICLES is interrupted at either one of the branches of BUNDLE OF HIS thus preventing the simultaneous depolarization of the two ventricles.
Identifier: DOID:9003912
Synonyms: anterior fascicular block; bundle branch blocks; fascicular block; left bundle-branch block; posterior fascicular block
Parent terms: is a Heart Block
Child terms with annotated genes: progressive familial heart block type IA (2); right bundle branch block (3)
